Organism: Homo sapiens
Source: GenCC gene-disease validity submissions

Genes (1):
- POLR1D (RNA polymerase I and III subunit D): definitive (autosomal dominant, ClinGen) PMID:8955128 PMID:21131976; strong (autosomal dominant, Labcorp Genetics (formerly Invitae)) PMID:21131976 PMID:24603435; definitive (autosomal dominant, G2P) PMID:21131976; strong (autosomal dominant, PanelApp Australia) PMID:21131976 PMID:24603435; 1 more

Disease: Treacher Collins syndrome 2
Identifier: MONDO:0013385
